Organism: Homo sapiens
Source: Enrichr library Jensen COMPARTMENTS
Set type: proteins located in a subcellular compartment
Resource: http://compartments.jensenlab.org/

Genes (45):
NPHS1, LHFPL5, UGP2, PPAN, ITGA2, FOLH1, PSMB8, DAND5, TUB, NT5M, TWIST1, MGAT4C, DEF6, SLC27A5, TCOF1, KIF15, DNAJC22, SULT4A1, CELA1, VTRNA1, NDST1, CRYGD, USP4, CSDC2, ZBTB22,
IRX3, YAP1, NMUR2, TUBA1C, IRX6, RAC2, PDGFB, MEOX2, SKAP2, TPX2, ACSS2, XYLT2, MGAM, CENPV, FOSL1, RPGRIP1L, THEM4, KIFC1, HMGA2, HLA-G

Gene set: Cellulose microfibril
